# Human alphaherpesvirus 2 helicase-primase helicase subunit (gene: UL5)

Organism: Homo sapiens
Source: Enrichr library Virus-Host PPI P-HIPSTer 2020
Set type: human proteins that interact, or are predicted to interact, with a virus or viral protein
Resource: http://phipster.org/

Genes (59):
- ABCB4 (ATP binding cassette subfamily B member 4)
- GRB2 (growth factor receptor bound protein 2)
- LMTK3 (lemur tail kinase 3)
- FN1 (fibronectin 1)
- PPP2R2B (protein phosphatase 2 regulatory subunit Bbeta)
- TAP1 (transporter 1, ATP binding cassette subfamily B member)
- SFN (stratifin)
- YWHAZ (tyrosine 3-monooxygenase/tryptophan 5-monooxygenase activation protein zeta)
- PTK2 (protein tyrosine kinase 2)
- SETDB1 (SET domain bifurcated histone lysine methyltransferase 1)
- GSK3B (glycogen synthase kinase 3 beta)
- TP53 (tumor protein p53)
- HSPA4 (heat shock protein family A (Hsp70) member 4)
- SMAD3 (SMAD family member 3)
- ABCB1 (ATP binding cassette subfamily B member 1)
- ATM (ATM serine/threonine kinase)
- TRERF1 (transcriptional regulating factor 1)
- HSP90AA1 (heat shock protein 90 alpha family class A member 1)
- TRIB3 (tribbles pseudokinase 3)
- UBC (ubiquitin C)
- SRC (SRC proto-oncogene, non-receptor tyrosine kinase)
- WDR5 (WD repeat domain 5)
- MSN (moesin)
- PFAS (phosphoribosylformylglycinamidine synthase)
- ABCB10 (ATP binding cassette subfamily B member 10)
- ITGA4 (integrin subunit alpha 4)
- PPP2R2A (protein phosphatase 2 regulatory subunit Balpha)
- YWHAB (tyrosine 3-monooxygenase/tryptophan 5-monooxygenase activation protein beta)
- EP300 (EP300 lysine acetyltransferase)
- SIRT1 (sirtuin 1)
- STAT3 (signal transducer and activator of transcription 3)
- TRIM28 (tripartite motif containing 28)
- ABCC2 (ATP binding cassette subfamily C member 2)
- BAG3 (BAG cochaperone 3)
- CD8A (CD8 subunit alpha)
- TARS1 (threonyl-tRNA synthetase 1)
- EZR (ezrin)
- YWHAH (tyrosine 3-monooxygenase/tryptophan 5-monooxygenase activation protein eta)
- HSP90AB1 (heat shock protein 90 alpha family class B member 1)
- ABCA5 (ATP binding cassette subfamily A member 5)
- CFTR (CF transmembrane conductance regulator)
- STAT1 (signal transducer and activator of transcription 1)
- YWHAQ (tyrosine 3-monooxygenase/tryptophan 5-monooxygenase activation protein theta)
- ARHGEF4 (Rho guanine nucleotide exchange factor 4)
- VCP (valosin containing protein)
- SBK3 (SH3 domain binding kinase family member 3)
- YWHAG (tyrosine 3-monooxygenase/tryptophan 5-monooxygenase activation protein gamma)
- AP2A1 (adaptor related protein complex 2 subunit alpha 1)
- TAP2 (transporter 2, ATP binding cassette subfamily B member)
- ARRB2 (arrestin beta 2)
- YWHAE (tyrosine 3-monooxygenase/tryptophan 5-monooxygenase activation protein epsilon)
- PIK3R1 (phosphoinositide-3-kinase regulatory subunit 1)
- LILRB1 (leukocyte immunoglobulin like receptor B1)
- CSNK2A1 (casein kinase 2 alpha 1)
- TAB3 (TGF-beta activated kinase 1 (MAP3K7) binding protein 3)
- HSPA5 (heat shock protein family A (Hsp70) member 5)
- BRCA1 (BRCA1 DNA repair associated)
- ABCB11 (ATP binding cassette subfamily B member 11)
- UBD (ubiquitin like modifier D)
